Organism: Homo sapiens
Source: Gene Ontology annotations
Aspect: molecular function
Evidence codes: EXP inferred from experiment; IBA biological aspect of ancestor; IC inferred by curator; IDA direct assay; IEA electronic annotation; TAS traceable author statement

Genes annotated directly (2):
- PAPSS2 (3'-phosphoadenosine 5'-phosphosulfate synthase 2): enables, IC PMID:23824674; TAS; IEA; IBA
- PAPSS1 (3'-phosphoadenosine 5'-phosphosulfate synthase 1): enables, IDA PMID:14747722; EXP PMID:17276460; EXP PMID:17540769; IDA PMID:23207770; 6 more

GO term: adenylylsulfate kinase activity
Catalysis of the reaction: adenosine 5'-phosphosulfate + ATP = 3'-phosphoadenylyl sulfate + ADP + H+.
Identifier: GO:0004020
Synonyms: adenosine-5'-phosphosulfate 3'-phosphotransferase activity; adenosine-5'-phosphosulphate 3'-phosphotransferase activity; adenylyl-sulfate kinase activity; adenylyl-sulphate kinase activity
Parent terms: is a kinase activity; is a phosphotransferase activity, alcohol group as acceptor
